microRNA set: Tle2
Species: Mus musculus
Database: miEAA, NPInter mature

microRNAs (3):
mmu-miR-133b-3p mmu-miR-133c mmu-miR-361-5p
